Organism: Mus musculus
Source: MSigDB 2026.2.Mm, Mammalian Phenotype Ontology

Members (106):
Clstn1, Tspan6, Ptma, Cacna1b, Trap1, Shank2, Nsmf, Adora1, Slc17a7, Runx3, Vamp2, Rps6ka3, Syn1, Gria2, Dlgap3, Rbfox3, Adcy3, Cdh2, Clcn3, Stx1a, Arhgef9, Mbnl2, Gria4, Ajap1, Elfn2,
Atxn1, Wasf1, Kcnn2, Cd247, Asic1, Cd47, Grm5, Chrna3, Oprm1, Mecp2, Sez6, Pak2, Grm2, Aff2, Srcin1, Chst10, Stxbp5, Nlgn3, Chrm1, Gfap, Jade2, Galr2, Rarb, Dipk1c, Lrrtm4,
Bdnf, Slc9a9, Trib2, Sctr, Elp6, Spred1, Rock2, Grn, Akap5, Rps23rg1, Rims1, Sf3b2, Klk8, Sst, Cnr1, Syngap1, Calhm2, Efna3, Mapk9, Ythdf1, Dlg2, Gdi1, Fyn, Plppr4, Camk2a,
Ptger2, Syn2, Gprasp2, Galr1, Grin2b, Snap91, Shank3, Clstn3, Slitrk2, Cdk5r1, Cpne6, Kctd13, Rasgrf1, Slc7a10, Tamalin, Gjd2, Nsun5, Ntrk2, Gad1, Serpine2, Nhlrc1, Ophn1, Cacna1a, Esr2, Nrgn,
Shc1, Grik2, Adcy1, Caln1, Egr3, Tnik

Set: MP_ABNORMAL_EXCITATORY_POSTSYNAPTIC_POTENTIAL
defect in the potential detected in postsynaptic cells when an excitatory impulse arrives at the synapse causing depolarization
Exact source: MP:0002912
